laryngeal squamous cell carcinoma
Caenorhabditis elegans, Alliance of Genome Resources disease annotations

A laryngeal carcinoma that has material basis in squamous cells.

Identifier: DOID:2876
Synonyms: epidermoid carcinoma of the larynx; squamous cell carcinoma of larynx
Parent terms: is a squamous cell carcinoma; is a laryngeal carcinoma
Evidence codes: IEA electronic annotation

Associated genes (18):
- mkk-4 (MAP kinase kinase mkk-4): marker via orthology, IEA based on MAP2K4 (Hsa)
- F15E6.6 (Xanthine dehydrogenase): marker via orthology, IEA based on XDH (Hsa)
- let-23 (Receptor tyrosine-protein kinase let-23;receptor protein-tyrosine kinase): marker via orthology, IEA based on EGFR (Hsa), ERBB2 (Hsa), ERBB3 (Hsa), ERBB4 (Hsa)
- zmp-5 (Peptidase metallopeptidase domain-containing protein): marker via orthology, IEA based on MMP2 (Hsa)
- plc-3 (1-phosphatidylinositol 4,5-bisphosphate phosphodiesterase gamma plc-3): marker via orthology, IEA based on PLCG1 (Hsa)
- ctl-2 (Peroxisomal catalase 1): marker via orthology, IEA based on CAT (Hsa)
- cdc-73 (Cell division cycle protein 73): marker via orthology, IEA based on CDC73 (Hsa)
- ctl-1 (Catalase-2): marker via orthology, IEA based on CAT (Hsa)
- gad-3 (putative aldehyde oxidase gad-3): marker via orthology, IEA based on XDH (Hsa)
- ctl-3 (Catalase): marker via orthology, IEA based on CAT (Hsa)
- sek-6 (mitogen-activated protein kinase kinase): marker via orthology, IEA based on MAP2K4 (Hsa)
- gpx-3 (Glutathione peroxidase 3): implicated via orthology, IEA based on GPX1 (Hsa) | marker via orthology, IEA based on GPX1 (Hsa)
- mlh-1 (DNA mismatch repair protein S5 domain-containing protein): marker via orthology, IEA based on MLH1 (Hsa)
- adah-1 (adenosine deaminase): marker via orthology, IEA based on ADA (Hsa)
- xdh-1 (xanthine dehydrogenase): marker via orthology, IEA based on XDH (Hsa)
- cki-2 (Cyclin-dependent kinase inhibitor domain-containing protein): marker via orthology, IEA based on CDKN1A (Hsa)
- pes-1 (Forkhead box protein pes-1): marker via orthology, IEA based on FOXL2 (Hsa)
- msh-2 (DNA mismatch repair proteins mutS family domain-containing protein): marker via orthology, IEA based on MSH2 (Hsa)
